GO term: tRNA-dihydrouridine20 synthase activity
Species: Saccharomyces cerevisiae S288C
Database: Gene Ontology annotations
Description: Catalysis of the reaction: a 5,6-dihydrouracil20 in tRNA + NAD(P) = H+ + a uracil20 in tRNA + NAD(P)H.
Identifier: GO:0102264
Parent terms: is a tRNA dihydrouridine synthase activity
Aspect: molecular function
Evidence codes: IEA electronic annotation; IMP mutant phenotype

Genes annotated directly (1):
- SMM1 (tRNA-dihydrouridine(20) synthase (NAD(+))): enables, IMP PMID:14970222; IEA
